excitatory synapse
Drosophila melanogaster, Gene Ontology annotations

A synapse in which an action potential in the presynaptic cell increases the probability of an action potential occurring in the postsynaptic cell.

Identifier: GO:0060076
Parent terms: is a synapse
Aspect: cellular component
Evidence codes: IBA biological aspect of ancestor

Genes annotated directly (1):
- VGlut (Vesicular glutamate transporter): is active in, IBA
